Organism: Rattus norvegicus
Source: Rat Genome Database disease ontology annotations
Evidence codes: IEP expression pattern; ISO sequence orthology

Genes annotated directly (2):
- Cd163 (CD163 molecule): ISO PMID:33287430
- Defb1 (defensin beta 1): IEP PMID:17076783

Disease: Actinobacillus Infections
Infections with bacteria of the genus ACTINOBACILLUS.
Identifier: DOID:9007041
Synonyms: Actinobacillus Infection; Actinobacillus infectious disease
Parent terms: is a Pasteurellaceae Infections
